Organism: Homo sapiens
Source: Enrichr library ARCHS4 TFs Coexp
Set type: genes whose expression correlates most with the named gene across public RNA-seq samples
Resource: http://amp.pharm.mssm.edu/archs4

Genes (298):
AASDHPPT ABI2 AC004076.7 AC007679.4 AC011530.4 AC092835.2 AC244489.1 ACMSD ACTL11P ADGRL3 AGGF1P8 AGO1 AKR1B1P2 AL365202.1 ANKMY2 ANKRD62P1 ANKS1B ANOS2P AP002962.1 AP006285.1 AP006285.2 AP5S1 APC ASB18 ASB3
ASXL3 ATAT1 BEX1 BEX2 BEX4 BLCAP BNIP3P9 BRD3OS BTF3L4 C18orf32 C3orf70 CA14 CBX5 CCDC127 CCDC90B CD200 CEP112 CH17-13I23.3 CH17-39B16.1 CHCHD4P5 CHRNA7 CICP16 CLEC19A CNTNAP3P1 COP1
COPS8P2 CPNE4 CPT1C CRMP1 CSPG4P11 CSTPP1 CTC-563A5.4 CTD-3138B18.4 CUX2 CXADR CYP4F32P DDX25 DHRS7B DHX36 DNAAF4 DNAAF9 DNER DOK5 DPY19L1P2 DPYSL2 EEF1A1P3 EFCAB5 EIF1B ENPP7P1 FAM117B
FAM194C FAM74A4 FASTKD3 FBXO21 FBXW7 FEZ1 FFAR4 FGD5P1 FLJ42102 FNBP1L FXYD6 FZD3 GABARAPL2 GAD1 GARNL3 GDAP1 GDPD1 GET1 GNG2 GPHN GPR155 GRM7 GS1-124K5.2 GS1-124K5.9 GSTA4
GSTM3P1 GYG2P1 H3-3B HADHAP1 HDAC9 HLTF HMGCLL1 HMGN1P24 HSD11B1L HTN1 ILDR2 IQCK JAKMIP2 KB-1582A10.1 KBTBD6 KCNMB3P1 KLHL14 KRTAP5-9 LGSN LLNLF-187D8.1 LMBR1 LRFN5 LRIG2 LRRC49 LRRC4C
LRRC74BNL LYRM2 LYSMD1 MAGED4B MAGI1 MAGI2 MAP1B MAP3K13 MAPK10 MARK1 MBTPS2 MLLT11 MMS22L MORF4L1 MORN4 MTERF1 MYO16 NAP1L3 NDST3 NDUFA9P1 NKAIN3 NLGN3 NME9 NOVA1 NREP
NUDT10 NUDT3 NUP42 NXPH1 OR52H1 OTUD6A PAFAH1B3 PARD6G PATE4 PCDH15 PCDHA10 PCDHA11 PCDHA3 PCDHA9 PCDHB13 PCDHB2 PCDHGB4 PCLO PDE9A PFDN1 PFN2 PGAP1 PIK3C3 PREX2 PSPHP1
PTPRO PURG PUS3 RAB43P1 RBM43P1 RDX REEP1 RFC3 RFX3 RGPD5 RGS17 RIC3 RIMKLB RNF170 RO60 ROBO2 RP1-76C18.1 RP11-109N23.6 RP11-115C21.4 RP11-1275J23.3 RP11-157L3.11 RP11-208G20.2 RP11-226E21.4 RP11-290L7.3 RP11-351O1.4
RP11-411B10.4 RP11-428G5.7 RP11-435I10.3 RP11-438P9.2 RP11-460G11.2 RP11-483G21.3 RP11-515E23.1 RP11-548H18.2 RP11-710M11.1 RPL21P116 RPL7P11 RPS10P18 RUFY3 RUNX1T1 SCAPER SCG3 SCHIP1 SCOC SDHAF4 SDHCP2 SEPTIN14 SERF1A SERF1B SESN1 SETBP1
SGCE SKP1 SKP1P1 SLC16A14 SLC25A14 SLITRK2 SMARCAD1 SMIM8 SNTG1 SRGAP1 SRGAP3 SRP14 SRP9 SRSF11 SSBP2 STMN1 STON2 SUCLG2P4 TAF7L TATDN1P1 TBC1D32 TCAF1P1 TCTN2 THAP12P8 THAP12P9
TIA1 TLL2 TM2D3 TMEM108 TMEM116 TMEM35A TMPRSS5 TMSB15A TRMT10B TRO TSPYL3 TTC3 TUBA1A TUBB2B TUT4 UBE2E3 UHRF1 VEZT VN1R78P VN1R81P VPS35P1 VWA7 WASF1 WDR19 WSB1
XAGE5 YWHAQ YWHAQP5 ZC2HC1A ZFHX2 ZFP2 ZKSCAN1 ZNF10 ZNF134 ZNF148 ZNF195 ZNF253 ZNF260 ZNF426 ZNF559 ZNF596 ZNF620 ZNF624 ZNF627 ZNF660 ZNF781 ZNF814 ZSCAN26

Gene list: ZNF177 human tf ARCHS4 coexpression
